# hippo signaling

Organism: Bos taurus
Source: Gene Ontology annotations
Aspect: biological process
Evidence codes: IBA biological aspect of ancestor; IEA electronic annotation; ISS sequence or structural similarity

An intracellular signaling cascade that starts with the activation of hippo (STK4/MST1 and STK3/MST2 in mammals and hpo kinase in Drosophila). Hippo then phosphorylates LATS1/2, which in turn phosphoylates the transcriptional co-activator YAP1 (yki in Drosophila), leading to its cytosolic retention and/or degradation.

Genes annotated directly (8):
- AMOT (angiomotin): involved in, IBA
- AMOTL1 (angiomotin like 1): involved in, IBA
- AMOTL2 (angiomotin like 2): involved in, IBA
- LATS1 (large tumor suppressor kinase 1): involved in, IBA; IEA
- LATS2 (large tumor suppressor kinase 2): involved in, IBA; IEA
- SAV1 (salvador family WW domain containing protein 1): involved in, IEA; IBA
- STK4 (serine/threonine kinase 4): involved in, ISS; IBA; IEA
- YAP1 (Yes1 associated transcriptional regulator): involved in, IBA; IEA

Genes annotated directly: involved in, IEA (11):
- FAT4 (FAT atypical cadherin 4)
- MOB1A (MOB kinase activator 1A)
- MOB1B (MOB kinase activator 1B)
- NF2 (NF2, moesin-ezrin-radixin like (MERLIN) tumor suppressor)
- STK3 (serine/threonine kinase 3)
- TEAD1 (TEA domain transcription factor 1)
- TEAD2 (TEA domain transcription factor 2)
- TEAD3 (TEA domain transcription factor 3)
- TEAD4 (TEA domain transcription factor 4)
- WWC1 (WW and C2 domain containing 1)
- WWC2 (WW and C2 domain containing 2)

Identifier: GO:0035329
Synonyms: hippo signal transduction; hippo signaling pathway
Parent terms: is a intracellular signal transduction
